DMRT1 (doublesex and mab-3 related transcription factor 1)
Homo sapiens, ChEA3 tissue library, liver

Content: genes co-expressed with the factor in samples of this tissue

Co-expressed genes (300):
AP1B1P1, RPS12P10, RP3-388M5.8, RPL23AP56, UQCRHP3, PES1P2, TMPOP2, RP11-795A2.3, TRAV39, RP3-520B18.1, RP11-745I13.1, NTF6G, RBISP1, GOLGA2P2Y, PSMB11, PRELID3BP1, CTD-2267D19.7, IGHV4OR15-8, TRAV7, MED15P6, RP11-963H1.1, RP11-293B20.2, ACE3P, RP1-172B20.6, OR7E18P,
CTD-2007F2.1, SERBP1P2, OR4D7P, OR7G3, RAB9AP4, RAP2B, TRIM60P16, CLIC4P3, XPO6P1, RP11-30P21.2, DEFB106A, GS1-466O4.2, NTAN1P3, XXBAC-BPG118E17.10, BUB3P1, RP11-340I6.4, SPRR2G, RP11-1072C15.7, OR5BD1P, FGFR3P5, POU5F1P6, RP1-139D8.6, ZNF619P1, RP11-412B14.2, NDUFA5P1,
SLC25A51P2, RP11-220H4.2, RP11-568G20.2, SNRPEP8, RP11-449J3.3, RP11-114H7.2, OFD1P18Y, RARRES2P5, RP3-340H11.2, RP11-93O17.1, RP11-56P9.5, RP11-302F12.2, FAM231A, PCMTD1P1, HIGD1AP5, MNDA, HAUS6P2, RP11-444B24.2, ZNRF4, CLUHP8, HNRNPA3P1, AC008265.2, DEFB121, SUPT20HL1, SEPTIN7P4,
RP11-405F3.2, IPPKP1, PAX1, HNRNPLP1, RPL5P13, RFPL4AP1, TRGVB, IGKV3D-25, TET1P1, NDUFB4P3, PRR13P7, RP11-536C10.1, B4GALNT2P1, C1DP2, RP11-498E11.2, RP11-318I4.2, RP11-52B19.1, RP11-744K17.8, OR10J9P, RP1-102G20.2, NEFHP1, RP11-641A6.8, SDR9C7, BAK1P2, RP11-44F14.4,
RP11-240E2.2, CTC-447K7.1, TRDV3, AC138517.5, TGM6, SIRPD, OR6C7P, CTB-83J4.3, TRBV6-7, ZNF860, VSTM1, TRAV27, H3P41, RP11-347H15.3, CMTM2, RP11-74D7.1, AC011380.8, CTD-2509G16.1, RP11-753B7.2, RP11-334E6.2, RP11-216N21.2, RP11-191A15.2, RP11-44F14.1, RP4-673D20.6, SUMO1P1,
RPL21P127, PSG6, YBX1P5, RGS18, FCF1P6, OXGR1, RP11-471G13.2, RP11-320J16.1, HSPE1P14, RP11-638L3.4, RP11-742D12.1, RP13-672B3.5, EDDM3CP, ANKDD1B, CRIPTOP4, AC093716.1, BNIP3P11, RP11-467L19.6, S100Z, RP13-130D24.1, SPATA31D2P, RPSAP71, MYBPHL, SPEM2, RP11-876N24.1,
PDCD10, RP11-295D4.7, RP11-33E15.1, RPL14P5, TBX22, RPA1, ZNF438, PGDP1, RSU1, TBL1YP1, CDC14C, AC060834.2, CFAP141, TRAV8-1, IGLV3-13, TMEM50A, SPATA3, STON2, RPS15AP27, TRIM49C, NANOGP8, CMTM1, LMOD3, ANAPC10P1, RP1-66H9.1,
NCOA4, RD3L, GLYATL2, CCR12P, OR5M8, OR1A2, OST4, CPNE9, NIFKP3, ZNF705B, PROK2, SLF1, PRIMPOL, ELSPBP1, RANP8, CLEC4A, CCNQP1, DCLRE1A, PADI4, NPSR1, KB-1042C11.1, TLK1, RP4-725K1.1, YPEL5, CAPSL,
CTD-2545M3.6, MUPP, TEX14, RP11-46I8.4, FCN1, RP11-140K17.2, TAS2R14, DDX11L16, MLH3, AGBL5, RP11-492D6.3, PVALB, OR7E22P, WHAMMP2, RP11-509M23.1, WDR95P, ODF4, IL3, ITGB3BP, ACTR3BP3, RPAP3, NAT8B, NT5C3A, RP11-490D19.8, CCNB2P1,
CNST, DAPP1, PHTF2, KRT32, SRSF6, SAXO6, RUBCNL, TRBV7-2, PILRA, STX7, SCFD2, TEX28, TBPL1, GNG11, KRT26, RPL12P8, ZSWIM5P3, KIF28P, PPP1R2P5, KYNUP1, GNAI2P1, CKLF-CMTM1, LST1, CCR3, BANK1,
MEIS1, RP11-106D4.3, RP11-409O11.3, MCEMP1, UNGP3, ENKUR, ME2, MED12L, TRAV4, P2RY12, CD300LF, CD52, RP11-334E6.4, RP11-56H16.1, TRAV20, GGTA1P, RP11-7D5.2, TREML3P, PIP4K2A, MAP3K7CL, LGALS12, FRMD3, RP3-477M7.5, TRBV7-4, RP4-682E18.1,
ARHGAP18, PRR29, RGS10, SMIM5, TUBB1, E2F6P4, RP11-368M16.10, AC005094.2, TCL1A, RLN2, GP1BA, FBXO40, RPSAP73, FAM81B, APOOP5, AC104306.1, PELI2, CAVIN2, EMC3, TMEM140, KRT72, SIRPB1, DNM3, CICP7, FUNDC2P2
